transferase activity, transferring phosphorus-containing groups
Aspergillus nidulans FGSC A4, Gene Ontology annotations

Catalysis of the transfer of a phosphorus-containing group from one compound (donor) to another (acceptor).

Identifier: GO:0016772
Parent terms: is a transferase activity
Child terms with annotated genes: kinase activity (213); phosphotransferase activity, alcohol group as acceptor (196); phosphotransferase activity, carboxyl group as acceptor (5); phosphotransferase activity, nitrogenous group as acceptor (16); phosphotransferase activity, phosphate group as acceptor (13); diphosphotransferase activity (4); nucleotidyltransferase activity (95); phosphotransferase activity, for other substituted phosphate groups (16); phosphotransferase activity, paired acceptors (1)
Aspect: molecular function
Further genes annotated only to more specific terms: 305
Evidence codes: IEA electronic annotation

Genes annotated directly: enables, IEA (19):
- cds1 (phosphatidate cytidylyltransferase)
- ANIA_05843 (protein pdkA)
- ANIA_04818 (protein hk-8-4)
- ANIA_06207 (protein pkpC)
- ANIA_04113 (protein hk-8-2)
- tcsA
- pkhB (protein phkB)
- ANIA_07945 (protein hk2)
- ANIA_10800 (alpha-ketoacid dehydrogenase kinase family protein)
- ANIA_06589 (mannose-ethanolamine phosphotransferase GPI13)
- ANIA_02581 (protein hk-8-1)
- ANIA_03102 (protein phkA)
- ANIA_09048 (protein hk-8-7)
- ANIA_06820 (protein hk-8-3)
- ANIA_02363 (protein hk-8-6)
- ANIA_03214 (protein hk-8-5)
- tcsB (putative sensor histidine kinase/response regulator TcsB/Sln1)
- ANIA_04447 (protein hk-9)
- nikA
